L-alanine import across plasma membrane
Sus scrofa, Gene Ontology annotations

The directed import of L-alanine from the extracellular region across the plasma membrane and into the cytosol.

Identifier: GO:1904273
Parent terms: is a amino acid import across plasma membrane; is a L-alanine transmembrane transport
Aspect: biological process
Evidence codes: IEA electronic annotation

Genes annotated directly (2):
- SLC1A4 (solute carrier family 1 member 4): involved in, IEA
- SLC7A8 (solute carrier family 7 member 8): involved in, IEA
